ZMAT3
Homo sapiens, miEAA, NPInter mature

microRNAs (45):
hsa-miR-16-1-3p, hsa-miR-301a-3p, hsa-miR-3153, hsa-miR-19b-1-5p, hsa-miR-361-3p, hsa-miR-454-3p, hsa-miR-301b-3p, hsa-miR-374b-3p, hsa-miR-518c-3p, hsa-miR-6838-5p, hsa-miR-3666, hsa-miR-4295, hsa-miR-518b, hsa-miR-518f-3p, hsa-miR-19a-3p, hsa-miR-195-3p, hsa-miR-497-3p, hsa-miR-33a-3p, hsa-miR-320a-3p, hsa-miR-130a-3p, hsa-miR-888-3p, hsa-miR-3681-3p, hsa-miR-3150a-3p, hsa-miR-940, hsa-miR-27b-3p,
hsa-miR-320b, hsa-miR-33b-3p, hsa-miR-320c, hsa-miR-15a-3p, hsa-miR-526b-3p, hsa-miR-3161, hsa-miR-15b-3p, hsa-miR-216a-3p, hsa-miR-374a-3p, hsa-miR-424-3p, hsa-miR-27a-3p, hsa-miR-128-3p, hsa-miR-503-5p, hsa-miR-495-3p, hsa-miR-5688, hsa-miR-3175, hsa-miR-586, hsa-miR-130b-3p, hsa-miR-576-3p, hsa-miR-320d
